# restrictive dermopathy 2

Organism: Homo sapiens
Source: Alliance of Genome Resources disease annotations
Evidence codes: IAGP association of genotype and phenotype

A restrictive dermopathy that has material basis in heterozygous mutation in the LMNA gene on chromosome 1q22.

Associated genes (1):
- LMNA (lamin A/C): implicated, IAGP

Identifier: DOID:0070370
Synonyms: lethal restrictive dermopathy 2; RSDM2
Parent terms: is a restrictive dermopathy
